Organism: Pseudomonas aeruginosa PAO1
Source: Gene Ontology annotations
Aspect: molecular function
Evidence codes: IBA biological aspect of ancestor; ISS sequence or structural similarity

Genes annotated directly (4):
- PA0732 (hypothetical protein): enables, IBA
- PA2854 (hypothetical protein): enables, IBA
- PA3756 (hypothetical protein): enables, ISS PMID:11555281
- pbpA (penicillin-binding protein 2): enables, IBA

GO term: peptidoglycan L,D-transpeptidase activity
Catalysis of the reaction: 2 a peptidoglycan dimer (tetrapeptide) + 3 H2O = a peptidoglycan tetramer with L,D cross-links (L-Lys-D-Asn-L-Lys) + di-trans,poly-cis-undecaprenyl diphosphate + 4 D-alanine.
Identifier: GO:0071972
Parent terms: is a serine-type carboxypeptidase activity
